Organism: Caenorhabditis elegans
Source: Gene Ontology annotations
Aspect: biological process
Evidence codes: IEA electronic annotation; IGI genetic interaction; IMP mutant phenotype

Genes annotated directly (11):
- mab-20 (Semaphorin-2A): involved in, IGI with lad-2, efn-4, plx-2 PMID:26903502; IMP PMID:26903502
- efn-4 (Ephrin-4): involved in, IGI with lad-2 PMID:26903502; IGI with plx-2 PMID:26903502; IGI with mab-20 PMID:26903502; IMP PMID:26903502
- sup-17 (Disintegrin and metalloproteinase domain-containing protein 10 homolog): involved in, IMP PMID:26903502
- pxn-1 (Peroxidasin homolog pxn-1): involved in, IEA
- unc-6 (Netrin unc-6): involved in, IEA
- hst-2 (Heparan sulfate 2-O-sulfotransferase hst-2): involved in, IMP (results in morphogenesis of HSN) PMID:15671174
- ebax-1 (SWIM-type domain-containing protein): involved in, IGI with sax-3 (results in movement of HSN) PMID:24012004; IGI with unc-6 (results in movement of AVM) PMID:24012004; IGI with unc-40 (results in movement of AVM) PMID:24012004; IMP (results in movement of HSN; results in movement of AVM) PMID:24012004
- plx-2 (Plexin-2): involved in, IGI with lad-2, efn-4 PMID:26903502; IGI with mab-20 PMID:26903502; IMP PMID:26903502
- slt-1 (Slit homolog 1 protein): involved in, IEA
- ttx-3 (LIM/homeobox protein ttx-3): involved in, IMP PMID:11493519
- vab-1 (Ephrin receptor 1): involved in, IGI with lad-2 PMID:26903502; IMP PMID:26903502

Further genes annotated to more specific terms (24):
- aex-3 (MAP kinase-activating death domain protein)
- cab-1 (Protein cab-1)
- ced-10 (Ras-related protein ced-10)
- clec-38 (C-type lectin domain-containing protein 38)
- cwn-1 (Protein Wnt-1)
- egl-20 (Protein Wnt)
- ida-1 (Receptor-type tyrosine-protein phosphatase-like ida-1)
- lin-18 (Inactive tyrosine-protein kinase RYK)
- mig-1 (Frizzled-4)
- mig-2 (Ras-related C3 botulinum toxin substrate 1;Signal recognition particle protein)
- mnm-2 (Zinc finger protein mnm-2)
- mom-5 (Protein mom-5)
- ncx-9 (Mitochondrial sodium/calcium exchanger protein)
- nid-1 (Nidogen)
- rab-3 (Ras-related protein Rab-3)
- rpm-1 (E3 ubiquitin-protein ligase rpm-1)
- sax-3 (Protein sax-3)
- unc-104 (Kinesin-like protein unc-104)
- unc-31 (Calcium-dependent secretion activator)
- unc-33 (Amidohydrolase-related domain-containing protein;Protein unc-33)
- unc-40 (Netrin receptor unc-40)
- unc-44 (AO66 ankyrin;Ankyrin-2;Trans-sialidase;UNC-44;ZU5 domain-containing protein)
- unc-5 (Netrin receptor unc-5)
- unc-64 (Syntaxin-1A homolog)

GO term: regulation of axon guidance
Any process that modulates the frequency, rate or extent of axon guidance.
Identifier: GO:1902667
Synonyms: regulation of axon pathfinding
Parent terms: is a regulation of neuron projection development; is a regulation of chemotaxis
Regulates: regulates axon guidance
Child terms with annotated genes: negative regulation of axon guidance (3); positive regulation of axon guidance (17); regulation of anterior/posterior axon guidance (15); regulation of sensory neuron axon guidance (11); regulation of motor neuron axon guidance (4); regulation of dorsal/ventral axon guidance (10)
